# AC005094.2

Organism: Homo sapiens
Source: miEAA, NPInter mature

microRNAs (15):
- hsa-miR-299-3p
- hsa-miR-18b-5p
- hsa-miR-551a
- hsa-miR-181b-3p
- hsa-miR-488-3p
- hsa-miR-4735-5p
- hsa-miR-655-3p
- hsa-miR-425-5p
- hsa-miR-33b-3p
- hsa-miR-4262
- hsa-miR-18a-3p
- hsa-miR-758-3p
- hsa-miR-489-3p
- hsa-miR-33a-3p
- hsa-miR-493-5p
